# SNAP receptor activity

Organism: Homo sapiens
Source: Gene Ontology annotations
Aspect: molecular function
Evidence codes: IBA biological aspect of ancestor; IDA direct assay; IEA electronic annotation; IMP mutant phenotype; ISS sequence or structural similarity; TAS traceable author statement

Acting as a marker to identify a membrane and interacting selectively with one or more SNAREs on another membrane to mediate membrane fusion.

Genes annotated directly (17):
- BET1L (Bet1 golgi vesicular membrane trafficking protein like): enables, IDA PMID:15215310; IBA; IEA
- BNIP1 (BCL2 interacting protein 1): enables, IDA PMID:15272311; IEA; IBA
- GOSR1 (golgi SNAP receptor complex member 1): enables, IDA PMID:15215310; IBA
- SEC22A (SEC22 homolog A, vesicle trafficking protein): enables, ISS
- SEC22B (SEC22 homolog B, vesicle trafficking protein): enables, IEA
- SNAP23 (synaptosome associated protein 23): enables, IDA (part of cytotoxic T cell degranulation) PMID:28265073; IDA PMID:30811271; IBA; IEA
- SNAP25 (synaptosome associated protein 25): enables, IBA; IEA
- SNAP29 (synaptosome associated protein 29): enables, TAS PMID:10839363; IBA
- STX11 (syntaxin 11): enables, IDA PMID:10036234; IMP PMID:24227526; IDA (part of cytotoxic T cell degranulation) PMID:28265073; IEA; 1 more
- STX16 (syntaxin 16): enables, IDA PMID:15215310; IEA; IBA
- STX17 (syntaxin 17): enables, IMP PMID:23217709; IEA; IBA
- STX5 (syntaxin 5): enables, IDA PMID:15215310; IEA; IBA
- VAMP4 (vesicle associated membrane protein 4): enables, IEA
- VAMP8 (vesicle associated membrane protein 8): enables, IDA (part of cytotoxic T cell degranulation) PMID:28265073; IBA
- VTI1A (vesicle transport through interaction with t-SNAREs 1A): enables, IDA PMID:15215310; IEA; IBA
- VTI1B (vesicle transport through interaction with t-SNAREs 1B): enables, IDA PMID:21388490; IBA
- YKT6 (YKT6 vesicular SNARE protein): enables, IDA PMID:15215310; IBA

Genes annotated directly: enables, IEA; IBA (12):
STX6, STX10, STX2, STX3, STX1A, STX1B, STX4, GOSR2, STX7, STX19, STX18, STX12

Genes annotated directly: enables, IBA (9):
- BET1 (Bet1 golgi vesicular membrane trafficking protein)
- VAMP7 (vesicle associated membrane protein 7)
- STX8 (syntaxin 8)
- SNAP47 (synaptosome associated protein 47)
- VAMP1 (vesicle associated membrane protein 1)
- USE1 (unconventional SNARE in the ER 1)
- TSNARE1 (t-SNARE domain containing 1)
- VAMP3 (vesicle associated membrane protein 3)
- VAMP2 (vesicle associated membrane protein 2)

Identifier: GO:0005484
Synonyms: SNARE
Parent terms: is a protein-macromolecule adaptor activity; part of fusogenic activity
